# meckel diverticulum

Organism: Homo sapiens
Source: Harmonizome dataset HPO Gene-Disease Associations
Set type: phenotype
Association: gene-phenotype associations by mapping disease genes to disease phenotypes
Measurement: association by data aggregation

OMIM mapping confirmed by DO. [SN]. (Human Disease Ontology, DOID_9487)

Genes (20):
- BRCA2 (BRCA2 DNA repair associated)
- BRIP1 (BRCA1 interacting DNA helicase 1)
- ERCC4 (ERCC excision repair 4, endonuclease catalytic subunit)
- FANCA (FA complementation group A)
- FANCB (FA complementation group B)
- FANCC (FA complementation group C)
- FANCD2 (FA complementation group D2)
- FANCE (FA complementation group E)
- FANCF (FA complementation group F)
- FANCG (FA complementation group G)
- FANCI (FA complementation group I)
- FANCL (FA complementation group L)
- FANCM (FA complementation group M)
- FGFR1 (fibroblast growth factor receptor 1)
- FOXF1 (forkhead box F1)
- GPC3 (glypican 3)
- PALB2 (partner and localizer of BRCA2)
- RAD51C (RAD51 paralog C)
- RBM8A (RNA binding motif protein 8A)
- SLX4 (SLX4 structure-specific endonuclease subunit)

Link: http://compbio.charite.de/hpoweb/showterm?id=HP:0002245
